# lumen

Organism: Homo sapiens
Source: Harmonizome dataset GeneRIF Biological Term Annotations
Set type: biological term
Association: gene-biological term associations from literature-supported statements describing functions of genes
Measurement: association by literature curation

Genes (85):
- ABCB4 (ATP binding cassette subfamily B member 4)
- ADH1C (alcohol dehydrogenase 1C (class I), gamma polypeptide)
- ADRB2 (adrenoceptor beta 2)
- AGPAT3 (1-acylglycerol-3-phosphate O-acyltransferase 3)
- ANGPTL2 (angiopoietin like 2)
- APOA1 (apolipoprotein A1)
- APOB (apolipoprotein B)
- ATAT1 (alpha tubulin acetyltransferase 1)
- ATP2A2 (ATPase sarcoplasmic/endoplasmic reticulum Ca2+ transporting 2)
- ATP7B (ATPase copper transporting beta)
- CALR3 (calreticulin 3)
- CAMK2D (calcium/calmodulin dependent protein kinase II delta)
- CCL2 (C-C motif chemokine ligand 2)
- CCM2 (CCM2 scaffold protein)
- CD14 (CD14 molecule)
- CD44 (CD44 molecule (IN blood group))
- CDC42 (cell division cycle 42)
- CDH1 (cadherin 1)
- CEACAM1 (CEA cell adhesion molecule 1)
- CFL1 (cofilin 1)
- CFTR (CF transmembrane conductance regulator)
- CTNNB1 (catenin beta 1)
- DCX (doublecortin)
- DERL1 (derlin 1)
- DSTN (destrin, actin depolymerizing factor)
- DUOX1 (dual oxidase 1)
- DUOX2 (dual oxidase 2)
- EDEM1 (ER degradation enhancing alpha-mannosidase like protein 1)
- ERO1A (endoplasmic reticulum oxidoreductase 1 alpha)
- ERVK-6 (endogenous retrovirus group K member 6, envelope)
- FAF2 (Fas associated factor family member 2)
- GOLIM4 (golgi integral membrane protein 4)
- GPSM2 (G protein signaling modulator 2)
- HSD11B1 (hydroxysteroid 11-beta dehydrogenase 1)
- HYAL2 (hyaluronidase 2)
- ICAM1 (intercellular adhesion molecule 1)
- IFITM1 (interferon induced transmembrane protein 1)
- INHBA (inhibin subunit beta A)
- KIF17 (kinesin family member 17)
- KRT79 (keratin 79)
- LTF (lactotransferrin)
- MAPK1 (mitogen-activated protein kinase 1)
- MAPK3 (mitogen-activated protein kinase 3)
- MARK2 (microtubule affinity regulating kinase 2)
- MLC1 (modulator of VRAC current 1)
- MMP14 (matrix metallopeptidase 14)
- MYO5B (myosin VB)
- NEU4 (neuraminidase 4)
- NPC1 (NPC intracellular cholesterol transporter 1)
- NPC1L1 (NPC1 like intracellular cholesterol transporter 1)
- NUMA1 (nuclear mitotic apparatus protein 1)
- OPRD1 (opioid receptor delta 1)
- PAK2 (p21 (RAC1) activated kinase 2)
- PAK4 (p21 (RAC1) activated kinase 4)
- PARD3 (par-3 family cell polarity regulator)
- PDIA3 (protein disulfide isomerase family A member 3)
- PKD2 (polycystin 2, transient receptor potential cation channel)
- PKHD1 (PKHD1 ciliary IPT domain containing fibrocystin/polyductin)
- PLAU (plasminogen activator, urokinase)
- PPP2R5A (protein phosphatase 2 regulatory subunit B'alpha)
- PRKAR1A (protein kinase cAMP-dependent type I regulatory subunit alpha)
- PRKAR2A (protein kinase cAMP-dependent type II regulatory subunit alpha)
- PRKCE (protein kinase C epsilon)
- PTGER2 (prostaglandin E receptor 2)
- PYCARD (PYD and CARD domain containing)
- RAB11FIP5 (RAB11 family interacting protein 5)
- RAB7A (RAB7A, member RAS oncogene family)
- RAC1 (Rac family small GTPase 1)
- RHOJ (ras homolog family member J)
- ROCK1 (Rho associated coiled-coil containing protein kinase 1)
- SEC13 (SEC13 homolog, nuclear pore and COPII component)
- SERPINE1 (serpin family E member 1)
- SLC17A3 (solute carrier family 17 member 3)
- SLC22A12 (solute carrier family 22 member 12)
- SLC26A4 (solute carrier family 26 member 4)
- SLC33A1 (solute carrier family 33 member 1)
- SNX18 (sorting nexin 18)
- SOAT1 (sterol O-acyltransferase 1)
- SRC (SRC proto-oncogene, non-receptor tyrosine kinase)
- STT3A (STT3 oligosaccharyltransferase complex catalytic subunit A)
- SULT1E1 (sulfotransferase family 1E member 1)
- TNFAIP6 (TNF alpha induced protein 6)
- TOR1A (torsin family 1 member A)
- TOR1AIP2 (torsin 1A interacting protein 2)
- VEGFA (vascular endothelial growth factor A)
